Organism: Mus musculus
Source: miEAA, Cellular miRNAome Highly expressed mature

microRNAs (13):
mmu-let-7c-5p, mmu-let-7f-5p, mmu-miR-10b-5p, mmu-miR-148a-3p, mmu-miR-181a-5p, mmu-miR-182-5p, mmu-miR-203-3p, mmu-miR-205-5p, mmu-miR-21a-5p, mmu-miR-22-3p, mmu-miR-26a-5p, mmu-miR-27a-3p, mmu-miR-92a-3p

microRNA set: Highly expressed in Keratinocyte
